# Glucose-Alanine Cycle

Organism: Rattus norvegicus
Source: SMPDB, Enrichment Map gene sets
Note: members projected from human orthologs

Genes (8):
Gpt2, Slc2a2, Gpt, Slc2a4, Slc25a22, Slc38a4, Slc1a4, Glud1

Identifier: SMP0000127
